Set: rp9
Organism: Homo sapiens
Source: Harmonizome dataset GeneRIF Biological Term Annotations
Set type: biological term
Association: gene-biological term associations from literature-supported statements describing functions of genes
Measurement: association by literature curation
retinitis pigmentosa 9 (autosomal dominant). The protein encoded by this gene can be bound and phosphorylated by the protooncogene PIM1 product, a serine/threonine protein kinase . This protein localizes in nuclear speckles containing the splicing factors, and has a role in pre-mRNA splicing. CBF1-interacting protein (CIR), a corepressor of CBF1, can also bind to this protein and effects alternative splicing. Mutations in this gene result in autosomal dominant retinitis pigmentosa-9. This gene has a pseudogene (GeneID: 441212), which is located in tandem array approximately 166 kb distal to this gene. [provided by RefSeq, Sep 2009] (NCBI Entrez Gene Database, 6100)

Genes (2):
- MECOM (MDS1 and EVI1 complex locus)
- RP9 (RP9 pre-mRNA splicing factor)
